oxaloacetate metabolic process
Drosophila melanogaster, Gene Ontology annotations

The chemical reactions and pathways involving oxaloacetate, the anion of oxobutanedioic acid, an important intermediate in metabolism, especially as a component of the TCA cycle.

Identifier: GO:0006107
Synonyms: oxaloacetate metabolism
Parent terms: is a dicarboxylic acid metabolic process
Aspect: biological process
Evidence codes: IBA biological aspect of ancestor; IDA direct assay; IEA electronic annotation; ISS sequence or structural similarity

Genes annotated directly (9):
- CG5793 (uncharacterized protein): involved in, ISS
- CG6028 (uncharacterized protein): involved in, ISS; IEA
- CG8132 (uncharacterized protein): involved in, IBA
- Got1 (Glutamate oxaloacetate transaminase 1): involved in, ISS
- Got2 (Glutamate oxaloacetate transaminase 2): involved in, ISS
- Mdh1 (Malate dehydrogenase 1): involved in, IDA PMID:45555; IBA
- Mdh2 (Malate dehydrogenase 2): involved in, IDA PMID:109448
- Pepck1 (Phosphoenolpyruvate carboxykinase 1): involved in, IBA
- Pepck2 (Phosphoenolpyruvate carboxykinase 2): involved in, IBA
